Gene list: epithelial cell migration (GO:0010631)
Species: Drosophila melanogaster
Database: FlyEnrichr library GO Biological Process 2018
Set type: genes annotated to a Gene Ontology biological process

Genes (35):
- esg (escargot)
- kni (knirps)
- Stam (Signal transducing adaptor molecule)
- pnt (pointed)
- stumps (stumps)
- apt (apontic)
- hh (hedgehog)
- Vhl (von Hippel-Lindau)
- shi (shibire)
- mew (multiple edematous wings)
- Akt (Akt kinase)
- Sin3A (Sin3A)
- salm (spalt major)
- knrl (knirps-like)
- btl (breathless)
- sfl (sulfateless)
- Hakai (hakai)
- dpp (decapentaplegic)
- csw (corkscrew)
- AdamTS-A (ADAM metallopeptidase with thrombospondin type 1 motif A)
- Sdc (Syndecan)
- mys (myospheroid)
- sgl (sugarless)
- awd (abnormal wing discs)
- dysf (dysfusion)
- sli (slit)
- if (inflated)
- cv-c (crossveinless c)
- Mhc (Myosin heavy chain)
- robo1 (roundabout 1)
- bnl (branchless)
- hb (hunchback)
- ru (roughoid)
- sr (stripe)
- rib (ribbon)
